Organism: Homo sapiens
Source: Gene Ontology annotations
Aspect: biological process
Evidence codes: IEA electronic annotation; ISS sequence or structural similarity

Genes annotated directly (6):
- SEMA3F (semaphorin 3F): involved in, ISS; IEA
- NRP1 (neuropilin 1): involved in, ISS; IEA
- SEMA3A (semaphorin 3A): involved in, ISS (results in morphogenesis of mandibular nerve; results in morphogenesis of maxillary nerve; results in morphogenesis of ophthalmic nerve)
- PLXNA4 (plexin A4): involved in, ISS (results in morphogenesis of mandibular nerve; results in morphogenesis of maxillary nerve; results in morphogenesis of ophthalmic nerve); IEA
- NRP2 (neuropilin 2): involved in, ISS (results in morphogenesis of ophthalmic nerve)
- PLXNA3 (plexin A3): involved in, ISS (results in morphogenesis of ophthalmic nerve); ISS; IEA

GO term: trigeminal nerve structural organization
The process that contributes to the act of creating the structural organization of the oculomotor nerve. This process pertains to the physical shaping of a rudimentary structure. The trigeminal nerve is composed of three large branches. They are the ophthalmic (V1, sensory), maxillary (V2, sensory) and mandibular (V3, motor and sensory) branches. The sensory ophthalmic branch travels through the superior orbital fissure and passes through the orbit to reach the skin of the forehead and top of the head. The maxillary nerve contains sensory branches that reach the pterygopalatine fossa via the inferior orbital fissure (face, cheek and upper teeth) and pterygopalatine canal (soft and hard palate, nasal cavity and pharynx). The motor part of the mandibular branch is distributed to the muscles of mastication, the mylohyoid muscle and the anterior belly of the digastric. The mandibular nerve also innervates the tensor veli palatini and tensor tympani muscles. The sensory part of the mandibular nerve is composed of branches that carry general sensory information from the mucous membranes of the mouth and cheek, anterior two-thirds of the tongue, lower teeth, skin of the lower jaw, side of the head and scalp and meninges of the anterior and middle cranial fossae.
Identifier: GO:0021637
Synonyms: trigeminal nerve structural organisation
Parent terms: is a cranial nerve structural organization; part of trigeminal nerve morphogenesis
